Cell type: Neutrophils, Breast
Species: Homo sapiens
Database: singleCellBase
Papers: Stimulation of Oncogene-Specific Tumor-Infiltrating T Cells through Combined Vaccine and aPD-1 Enable Sustained Antitumor Responses against Established HER2 Breast Cancer
Tissue: Breast

Markers, PMID 32732224 (1):
Ly6G
